GO Biological Process Annotations
Organism: Homo sapiens
Source: Harmonizome
curated annotations of genes with biological processes

PLSCR1, SETMAR, UHRF1 (positive regulation of dna topoisomerase (atp-hydrolyzing) activity; Any process that activates or increases the frequency, rate or extent of DNA topoisomerase (ATP-hydrolyzing) activity. (Gene Ontology, GO_2000373))
NOD2 (positive regulation of dendritic cell cytokine production; Any process that activates or increases the frequency, rate, or extent of dendritic cell cytokine production. (Gene Ontology, GO_0002732))
KCNA5 (membrane repolarization during sa node cell action potential; The process in which an SA node cardiac muscle cell membrane potential changes in the direction from the positive membrane potential at the peak of the action potential towards the negative resting potential. (Gene Ontology, GO_0086052))
CD34, HYOU1, PINK1, TMBIM6 (negative regulation of cellular response to hypoxia; Any process that stops, prevents or reduces the frequency, rate or extent of cellular response to hypoxia. (Gene Ontology, GO_1900038))
C3, C6 (positive regulation of activation of membrane attack complex; Any process that activates, maintains or increases the frequency, rate or extent of the activation of the membrane attack complex components of the complement cascade. (Gene Ontology, GO_0001970))
BAD, BCL2L1, SERPINB9 (negative regulation by organism of programmed cell death in other organism involved in symbiotic interaction; Any process in which an organism stops, prevents, or reduces the frequency, rate or extent of programmed cell death in a second organism, where the two organisms are in a symbiotic interaction. (Gene Ontology, GO_0052490))
FOXB1, FOXF1, HIF1A, ID2 (epithelial cell differentiation involved in mammary gland alveolus development; The process in which a relatively unspecialized epithelial cell becomes a more specialized epithelial cell of the mammary gland alveolus. (Gene Ontology, GO_0061030))
RAB13 (trans-golgi network to recycling endosome transport; The directed movement of substances, in membrane-bounded vesicles, from the trans-Golgi network to the recycling endosomes. (Gene Ontology, GO_0044795))
AGT, CPB2, RGCC (positive regulation of extracellular matrix constituent secretion; Any process that increases the rate, frequency, or extent of the controlled release of molecules that form the extracellular matrix, including carbohydrates and glycoproteins by a cell or a group of cells. (Gene Ontology, GO_0003331))
NODAL, SHH, SMAD2 (regulation of nodal signaling pathway involved in determination of lateral mesoderm left/right asymmetry; Any process that modulates the frequency, rate or extent of a nodal signaling pathway, where the nodal signaling pathway is involved in determination of left/right asymmetry in the lateral mesoderm. (Gene Ontology, GO_1900175))
LRRK2 (negative regulation of protein targeting to mitochondrion; Any process that stops, prevents or reduces the frequency, rate or extent of protein targeting to mitochondrion. (Gene Ontology, GO_1903215))
CHEK2, TERF1, TERF2 (negative regulation of nuclear cell cycle dna replication; Any process that stops, prevents or reduces the frequency, rate or extent of nuclear cell cycle DNA replication. (Gene Ontology, GO_1902576))
RBPJ (positive regulation of ephrin receptor signaling pathway; Any process that activates or increases the frequency, rate or extent of ephrin receptor signaling pathway. (Gene Ontology, GO_1901189))
IDO1, SEH1L (cytokine production involved in inflammatory response; The synthesis or release of a cytokine following a inflammatory stimulus as part of an inflammatory response, resulting in an increase in its intracellular or extracellular levels. (Gene Ontology, GO_0002534))
HES1 (regulation of stomach neuroendocrine cell differentiation; Any process that modulates the rate, frequency or extent of the differentiation of a neuroendocrine cell in the stomach. (Gene Ontology, GO_0061105))
XCL1 (negative regulation of t-helper 1 cell activation; Any process that stops, prevents or reduces the frequency, rate or extent of T-helper 1 cell activation. (Gene Ontology, GO_2000518))
PKD2 (cortical collecting duct development; The process whose specific outcome is the progression of the cortical collecting duct over time, from its formation to the mature structure. The cortical collecting duct is the portion of the collecting duct that resides in the renal cortex. (Gene Ontology, GO_0072059))
F2RL1 (positive regulation of neutrophil mediated cytotoxicity; Any process that increases the frequency, rate or extent of the directed killing of a target cell by a neutrophil. (Gene Ontology, GO_0070960))
KANK2, SNAI2 (negative regulation of vitamin d receptor signaling pathway; Any process that stops, prevents, or reduces the frequency, rate or extent of the vitamin D receptor signaling pathway activity. (Gene Ontology, GO_0070563))
NLRP12, RASSF2, TRIM40, TSPAN6 (negative regulation of nik/nf-kappab signaling; Any process that stops, prevents or reduces the frequency, rate or extent of NIK/NF-kappaB signaling. (Gene Ontology, GO_1901223))
APOE, PCSK9, PTPN1 (positive regulation of receptor catabolic process; Any process that activates or increases the frequency, rate or extent of receptor catabolic process. (Gene Ontology, GO_2000646))
GDF11 (spinal cord anterior/posterior patterning; The process that regulates the coordinated growth and differentiation that establishes the non-random anterior-posterior spatial arrangement of the spinal cord. (Gene Ontology, GO_0021512))
CD86, IL4R, IL6, PRKCZ, RARA, TNFSF4 (positive regulation of t-helper 2 cell differentiation; Any process that activates or increases the frequency, rate or extent of T-helper 2 cell differentiation. (Gene Ontology, GO_0045630))
LHX1, SSBP3 (positive regulation of anterior head development; Any process that activates or increases the frequency, rate or extent of anterior head development. (Gene Ontology, GO_2000744))
CLP1, DICER1, TARBP2 (targeting of mrna for destruction involved in rna interference; The process in which small interfering RNAs target cognate mRNA molecules for degradation. (Gene Ontology, GO_0030423))
BTK (regulation of b cell cytokine production; Any process that modulates the frequency, rate, or extent of B cell cytokine production. (Gene Ontology, GO_0002721))
ATP1A2 (negative regulation of calcium:sodium antiporter activity; Any process that stops, prevents or reduces the frequency, rate or extent of calcium:sodium antiporter activity. (Gene Ontology, GO_1903280))
SEMA3A (neural crest cell migration involved in sympathetic nervous system development; Any neural crest cell migration that is involved in sympathetic nervous system development. (Gene Ontology, GO_1903045))
B4GALT1, BAX, VDR (positive regulation of apoptotic process involved in mammary gland involution; Any process that activates or increases the frequency, rate or extent of cell death by apoptotic process of mammary epithelial cells during mammary gland involution. (Gene Ontology, GO_0060058))
PLN (regulation of calcium ion import into sarcoplasmic reticulum; Any process that modulates the frequency, rate or extent of calcium ion import into sarcoplasmic reticulum. (Gene Ontology, GO_1902080))
